Organism: Mus musculus
Source: miEAA, GO Annotations indirect mature

microRNAs (97):
mmu-miR-106b-5p, mmu-miR-10a-5p, mmu-miR-1188-5p, mmu-miR-1192, mmu-miR-1194, mmu-miR-1195, mmu-miR-1199-5p, mmu-miR-1249-3p, mmu-miR-125b-5p, mmu-miR-1264-3p, mmu-miR-132-3p, mmu-miR-138-5p, mmu-miR-139-5p, mmu-miR-140-5p, mmu-miR-151-5p, mmu-miR-155-5p, mmu-miR-15a-5p, mmu-miR-17-5p, mmu-miR-1927, mmu-miR-1933-3p, mmu-miR-1941-5p, mmu-miR-202-5p, mmu-miR-204-5p, mmu-miR-210-5p, mmu-miR-212-3p,
mmu-miR-21a-5p, mmu-miR-221-3p, mmu-miR-23a-3p, mmu-miR-23b-3p, mmu-miR-24-3p, mmu-miR-26a-5p, mmu-miR-27a-3p, mmu-miR-29b-3p, mmu-miR-3066-5p, mmu-miR-3071-5p, mmu-miR-3082-5p, mmu-miR-3089-5p, mmu-miR-3098-3p, mmu-miR-30b-3p, mmu-miR-30e-5p, mmu-miR-3106-5p, mmu-miR-320-3p, mmu-miR-329-3p, mmu-miR-338-3p, mmu-miR-338-5p, mmu-miR-340-5p, mmu-miR-342-3p, mmu-miR-344-3p, mmu-miR-344c-3p, mmu-miR-344d-3p,
mmu-miR-344e-3p, mmu-miR-344f-3p, mmu-miR-346-5p, mmu-miR-3471, mmu-miR-3473c, mmu-miR-34b-5p, mmu-miR-362-3p, mmu-miR-362-5p, mmu-miR-369-3p, mmu-miR-374b-5p, mmu-miR-377-3p, mmu-miR-384-3p, mmu-miR-3971, mmu-miR-410-3p, mmu-miR-421-5p, mmu-miR-425-5p, mmu-miR-434-3p, mmu-miR-453, mmu-miR-466d-5p, mmu-miR-466f-3p, mmu-miR-466i-3p, mmu-miR-466i-5p, mmu-miR-466k, mmu-miR-466l-5p, mmu-miR-466m-3p,
mmu-miR-466n-3p, mmu-miR-466o-3p, mmu-miR-466q, mmu-miR-467a-5p, mmu-miR-495-3p, mmu-miR-500-3p, mmu-miR-501-3p, mmu-miR-505-5p, mmu-miR-5135, mmu-miR-541-5p, mmu-miR-546, mmu-miR-590-5p, mmu-miR-654-3p, mmu-miR-665-3p, mmu-miR-683, mmu-miR-713, mmu-miR-758-3p, mmu-miR-7a-5p, mmu-miR-7b-5p, mmu-miR-876-3p, mmu-miR-878-5p, mmu-miR-9-5p

microRNA set: positive regulation of release of cytochrome c from mitochondria (GO:0090200)
